# 3-methylcrotonyl-CoA carboxylase 1 deficiency

Organism: Rattus norvegicus
Source: Alliance of Genome Resources disease annotations
Evidence codes: IEA electronic annotation

A 3-Methylcrotonyl-CoA carboxylase deficiency that has material basis in homozygous or compound heterozygous mutation in the gene encoding the alpha subunit of 3-methylcrotonyl-CoA carboxylase on chromosome 3q27.

Associated genes (1):
- Mccc1 (methylcrotonyl-CoA carboxylase subunit 1): implicated via orthology, IEA based on MCCC1 (Hsa)

Identifier: DOID:0080579
Synonyms: 3 alpha methylcrotonylglycinuria 1; 3-Methylcrotonylglycinuria I; MCC1D; MCC1 deficiency; MCCD Type 1; methylcrotonoyl-CoA carboxylase 1 deficiency
Parent terms: is a 3-methylcrotonyl-CoA carboxylase deficiency
